microRNA set: cAMP-dependent protein kinase inhibitor activity (GO:0004862)
Species: Mus musculus
Database: miEAA, GO Annotations indirect mature

microRNAs (34):
- mmu-miR-1192
- mmu-miR-136-5p
- mmu-miR-155-5p
- mmu-miR-15a-5p
- mmu-miR-181a-5p
- mmu-miR-200b-3p
- mmu-miR-200c-3p
- mmu-miR-223-3p
- mmu-miR-3065-5p
- mmu-miR-3071-5p
- mmu-miR-3079-3p
- mmu-miR-3112-5p
- mmu-miR-335-3p
- mmu-miR-340-5p
- mmu-miR-344d-3p
- mmu-miR-344e-3p
- mmu-miR-344g-3p
- mmu-miR-34b-5p
- mmu-miR-362-5p
- mmu-miR-369-3p
- mmu-miR-374b-5p
- mmu-miR-376b-3p
- mmu-miR-381-3p
- mmu-miR-410-3p
- mmu-miR-425-5p
- mmu-miR-429-3p
- mmu-miR-466q
- mmu-miR-495-3p
- mmu-miR-496a-3p
- mmu-miR-539-3p
- mmu-miR-669f-3p
- mmu-miR-758-3p
- mmu-miR-7b-5p
- mmu-miR-9-5p
